mitochondrion-mitochondrion outer membrane tether activity
Xenopus laevis, Gene Ontology annotations

The binding activity of a molecule that brings together two mitochondrion membranes via membrane lipid binding or by interacting with a mitochondrial outer membrane protein, to establish or maintain the localization of the mitochondrion.

Identifier: GO:0160204
Parent terms: is a membrane-membrane adaptor activity
Aspect: molecular function
Evidence codes: ISS sequence or structural similarity

Genes annotated directly (2):
- nme3.S (NME/NM23 nucleoside diphosphate kinase 3 S homeolog): enables, ISS
- nme3.L (NME/NM23 nucleoside diphosphate kinase 3 L homeolog): enables, ISS
